Structure: BAmas1 lineage neuron
Species: Drosophila melanogaster
Database: Alliance of Genome Resources curated wild-type expression
Description: Any neuron (FBbt:00005106) that develops from some neuroblast BAmas1 (FBbt:00100555).
Identifier: FBbt:00100655
Synonyms: BAmas1 lineage neuron; FLAa2 lineage neuron
Parent terms: is a anterior ectoderm derivative; is a CNS neuron

Genes expressed here (1):
- sim (single-minded): (first instar larval stage, immunohistochemistry) PMID:21945234; (third instar larval stage, immunohistochemistry) PMID:21945234; 2 more
